Organism: Drosophila melanogaster
Source: Gene Ontology annotations
Aspect: molecular function
Evidence codes: IBA biological aspect of ancestor; IDA direct assay; IEA electronic annotation

Genes annotated directly (1):
- Mgat2 (Mannosyl (alpha-1,6-)-glycoprotein beta-1,2-N-acetylglucosaminyltransferase): enables, IDA PMID:15271988; IEA; IBA

GO term: alpha-1,6-mannosylglycoprotein 2-beta-N-acetylglucosaminyltransferase activity
Catalysis of the reaction: UDP-N-acetyl-D-glucosamine + alpha-D-mannosyl-1,6-(N-acetyl-beta-D-glucosaminyl-1,2-alpha-D-mannosyl-1,3)-beta-D-mannosyl-R = UDP + N-acetyl-beta-D-glucosaminyl-1,2-alpha-D-mannosyl-1,6-(N-acetyl-beta-D-glucosaminyl-1,2-alpha-D-mannosyl-1,3)-beta-D-mannosyl-R.
Identifier: GO:0008455
Synonyms: alpha-1,6-mannosylglycoprotein beta-1,2-N-acetylglucosaminyltransferase activity
Parent terms: is a acetylglucosaminyltransferase activity; is a catalytic activity, acting on a glycoprotein
